# muscle cell of lateral transverse muscle 2

Organism: Drosophila melanogaster
Source: FlyBase phenotype annotations (phenotypic class, or the anatomical structure affected)

Any muscle cell (FBbt:00005074) that is part of some lateral transverse muscle 2 (FBbt:00059144).

Genes whose perturbation gives this phenotype (1):
- hoip (hoi-polloi): hoip<1> (embryonic stage) PMID:26293307

Further genes annotated to more specific terms (5):
- ap (apterous)
- cdm (cadmus)
- Dr (Drop)
- drl (derailed)
- insc (inscuteable)

Identifier: FBbt:00110265
Synonyms: LT2 muscle cell
Parent terms: is a lateral transverse muscle cell; part of lateral transverse muscle 2
Child terms with annotated genes: muscle cell of mesothoracic lateral transverse muscle 2 (1); muscle cell of metathoracic lateral transverse muscle 2 (1); muscle cell of A1-7 lateral transverse muscle 2 (5)
